Relations of Homo sapiens NDEL1 in MSigDB transcription factor motif sets, through Pathway Commons

NDEL1 has its expression controlled by ATF3; BACH2; E4F1; JUN; MEF2A; MYB; PAX3; SP1.